# CID 695758

Organism: Homo sapiens
Source: DGIdb

Targets (5):
- SMN1 (survival of motor neuron 1, telomeric): DTC
- TP53 (tumor protein p53): DTC
- SMN2 (survival of motor neuron 2, centromeric): DTC
- NPC1 (NPC intracellular cholesterol transporter 1): DTC
- RAB9A (RAB9A, member RAS oncogene family): DTC
